# KYSE-220

Organism: Homo sapiens
Source: Enrichr library DepMap CRISPR GeneDependency CellLines 2023
Set type: genes whose CRISPR knockout reduces the fitness of a cancer cell line
Resource: https://depmap.org/

Genes (636):
COX4I1, UBA5, INTS10, RAB10, MRGPRX3, NDUFA3, ZRANB2, INTS14, MRPL30, POU5F1B, CRAMP1, RNASEK, STT3A, SPAG9, SSBP3, NUDT8, NOA1, DDX50, PDHB, CXXC1, TUBB4B, GOLT1B, PKN2, NDUFA9, RPL15,
WASHC3, LCE2C, VTI1B, KLF5, UBE2V1, H2AC8, DCTN1, LCE3A, TRIP13, ZNF658, SSR2, EARS2, DAP, TBC1D10C, DDRGK1, LIN7C, GTSE1, WWTR1, GMNN, MIPEP, WAC, PNKP, TIMM50, GTF3C6, RBM4B,
IMMT, SAMD4B, TUBB2B, GART, MED19, TPRKB, CD2BP2, TMEM167A, LCE3C, ATXN10, CDCA3, KRTAP5-1, XRCC2, HSPA13, NSMCE2, CNOT7, IREB2, CAB39, DICER1, HNRNPA1L2, MAP1LC3B2, HNRNPF, SMG1, TESMIN, INTS4,
SNRPD3, RPS10, YIF1A, GLMN, HSF1, PPFIA1, PHF12, RAB18, SLC35A1, MRPS6, EIF1AY, CCDC12, MRPL18, UFM1, JMJD6, MIMS1, DLD, SLC16A1, NPEPPS, GATB, PPP6R3, DDN, BRAT1, HAPLN2, FANCI,
CTBP2, KDM8, PIK3R4, MRPS31, MLX, ZNF143, LEMD2, MRPL54, LENG8, TRUB2, CAD, SFTA2, NFYA, NDUFAF7, CUL2, RNF212B, SCGB2A1, FCGR1A, COXFA4, MUC20, UBE2S, METTL1, BRCA1, RPL7L1, PC,
WDR36, CEPT1, DNAJB6, RPL21, STEAP2, DPY19L2, CARM1, TADA3, COASY, POLR1D, PRDM10, NOSIP, CWC25, PARL, NDUFC1, NPM1, GET4, CATSPER1, MRPS35, MRPS33, FASN, RPL6, CEP57L1, UBA6, AIFM1,
CNIH2, RWDD4, HSD17B10, CHKA, TADA1, ZNF681, SHLD2, HEATR6, TIPRL, ESCO2, VEZT, SYCP1, SLC35D2, GFM1, RPSA, ENO1, DRG1, MRPL28, SHOC2, PDPR, OTUD5, MRPL23, CYB5R4, TSLIG3B, DSTN,
NDUFV2, CNGA1, MCPH1, USP30, KRTAP19-7, PRCC, RPS2, H1-2, SOS1, ZFC3H1, SOWAHC, GTF2A1L, RALBP1, AKTIP, KIF22, COX10, MRPL12, TRIP12, TSFM, COA5, RBM10, CASC3, NDUFB8, MRPS18B, MPHOSPH6,
FARS2, RGP1, MED10, DNAJC7, NANP, HSP90AB1, CRYGD, DPH2, TM2D2, MCMBP, TBC1D20, IDI1, CDC25A, PSRC1, PAPOLA, ELOF1, MUS81, GATC, SHLD1, MRPS25, NIPBL, EGFR, RAB11A, SOCS5, CBX1,
ZNF486, NDUFS2, SMIM3, PRKRIP1, SLC25A5, TRMT10C, TMEM41B, LARS2, DCAF6, TECR, PPP2R2A, NRAS, RPRD1B, H2AC25, TEFM, STAG2, SLC31A1, RNF11, API5, MRPL47, ATP5PF, ZNF273, SMARCA4, SOX2, NDUFA6,
YLPM1, WDR70, TFAP4, RNF40, ATG14, RPUSD4, TLCD4, TADA2A, KRTAP17-1, MAPK14, EPOP, CARS2, MRPL22, TCERG1, TACC3, HNRNPA1, REV3L, GPRIN2, TUBG2, CAND1, FANCM, CLDN19, RRP36, PPP6C, KRABD5,
SLC39A10, PDCD6, COQ5, SLC25A41, SUMO2, VEZF1, HEXIM1, STN1, CHD8, ZNRD2, HUS1, MED24, SCAF1, SFTPA1, TDG, DNAJA1, SYNCRIP, MRPL44, ARMC5, TMX1, VPS50, MTHFD1, ATIC, BCS1L, NDUFA10,
AMY2A, MYBL2, SVBP, FANCL, DLST, ACY3, NME2, MRPL40, RMI2, USE1, NFRKB, CCDC51, NCKAP1, C8orf76, RFC1, ME1, CNOT9, COCH, C18ORF21, TXNRD1, TUFM, UBR2, MAPRE1, MBTD1, IBA57,
DCAF15, PAXIP1, HAPSTR1, BRD7, VPS45, DOLK, NASP, RARS2, HEMK2, ZC3H13, WARS2, NDUFAF3, ZC3H3, FOXK1, CNN2, DUXA, PDCL3, HDAC8, VPS29, STX4, SLC7A1, POLR2M, PEX1, IRS2, TAF1D,
NRDC, SDHA, CEP44, KRTAP19-6, TEDC2, MDH2, SCYL1, CS, ASCC3, PPME1, USP1, KNTC1, NDUFA13, SPINT1, MED7, ADSS2, STXBP3, MYO1H, TEN1, TUBD1, STRIP1, CEP97, BET1, TOR2A, FADD,
MATR3, C16orf90, BTAF1, GET1, COA7, GOT2, MRPL9, RPRD2, C9orf78, COX5B, SPRR1B, KRTAP21-1, RPP25L, NDUFS3, RAB13, SUGP2, ADAT3, MRPL42, ALG5, USP15, SUCLA2, ICE2, TAF13, TP53BP1, WDR73,
TOX4, CIT, VCPIP1, PHF23, SEPHS2, CHCHD3, MRPL15, RPL35A, AHCYL1, FBXO11, FPGS, TADA2B, FAM171B, PTMS, TENT4B, UBE2H, CLK2, PTP4A1, RELA, COG4, KRT83, NDUFS1, SMCHD1, EAF1, ATP5MGL,
FOSL1, CRIPT, ZNF93, UNC50, CAMLG, CEP152, ERCC4, UCHL5, PNISR, NDUFB1, VPS26A, IGF1R, MRE11, MTERF3, UGP2, CCDC137, DDX17, MRPS2, NKAPD1, MRPS26, PRORP, TPCN2, NXT1, ARHGAP11A, NDUFA2,
CEP57, SDHB, DROSHA, LCE1F, ZFP69, BARD1, CHD1L, UFC1, COG2, HK2, RSRC2, KIFBP, BIRC6, COX6B1, GLRX5, PDHA1, IDH3A, METTL17, NSMCE1, EPC2, RCC1L, MRPL3, ACACA, UQCRB, MRPL17,
RPL36A, EP300, COG6, EEF1A1, MRPL24, KIF14, LCE1B, CXADR, CD276, FAR2, TUBE1, UQCRQ, MTFMT, NAF1, C1QBP, RNF168, UMPS, MRPL19, SNRNP48, GCSH, QRSL1, METTL15, CEP295, CEP131, FAM91A1,
PARS2, CHMP1A, CNOT2, NUBPL, GATAD1, TMEM165, SUPT20H, C1D, TMT1A, H2AC7, UTP14A, MARK2, DNLZ, APC, TIGD1, FUBP1, NDUFA8, TNPO1, HCCS, NDUFB6, RMND5A, LARP7, RAB3GAP1, SLC25A1, MRPS27,
UVRAG, PXN, INTS15, FBXO28, BRMS1, GRAP, PACS1, DHODH, MRPL11, DRAP1, RPL13A, CCDC43, TIMMDC1, PTBP1, LARP1, POT1, KRTAP9-9, AP3B1, NAMPT, SLC4A7, CTTN, MED25, PCMTD1, SDHAF2, SLC25A51,
PEF1, FAM220A, PFAS, AQP7, PTCD1, MRPS28, IMPDH2, PRPF39, EDF1, KRT8, TIMM17A, H4C4, TXNDC9, ARHGEF7, NDUFB11, AASDHPPT, KAT2A, RAB6A, RPL23A, GEN1, MED16, KLHL11, RAB3GAP2, RRN3, THAP12,
MRPS7, UQCC1, TRNAU1AP, NDUFV1, PITPNM1, SNRPA, XRCC4, SPIC, KRTAP9-3, KCNE3, NUP35, MRPL20, CEP85, GNAQ, SNX32, SMIM7, DIDO1, HECTD1, HSD17B12, KLF16, MRPL48, ZCCHC7, MTG1, TKT, GADD45GIP1,
ZNF69, SELENOK, COX19, STMN2, UFL1, CYC1, ANKRD18A, CLCC1, PTDSS1, NPAS4, DPH6, CYFIP1, B4GALT3, MIX23, RSPH9, KRTAP4-9, ATP5MG, UBR5, DPH1, B4GAT1, ATP5PO, NACA2, PRR3, FIS1, ODR4,
NRBF2, TMEM134, GPATCH1, ZNF730, ISCA1, CSDE1, AARS2, MRPL1, PIK3CA, UGT2B15, RCE1
